Organism: Arabidopsis thaliana
Source: Gene Ontology annotations
Aspect: molecular function
Evidence codes: IDA direct assay

Genes annotated directly (1):
- MSS1 (Major facilitator superfamily protein): enables, IDA PMID:16616142

GO term: high-affinity D-glucose:proton symporter activity
Enables the transfer of a solute or solutes from one side of a membrane to the other according to the reaction: glucose + H+ = glucose + H+. This activity is constitutive and therefore always present, regardless of demand. Symporter activity enables the active transport of a solute across a membrane by a mechanism whereby two or more species are transported together in the same direction in a tightly coupled process not directly linked to a form of energy other than chemiosmotic energy. In high-affinity transport the transporter is able to bind the solute even if it is only present at very low concentrations.
Identifier: GO:0005358
Synonyms: high-affinity glucose:proton symporter activity; high-affinity hydrogen:glucose symporter activity
Parent terms: is a D-glucose:proton symporter activity
